stress-activated MAPK cascade (GO:0051403)
Rattus norvegicus, miEAA, GO Annotations indirect mature

microRNAs (6):
- rno-miR-181c-5p
- rno-miR-199a-5p
- rno-miR-24-3p
- rno-miR-27a-3p
- rno-miR-290
- rno-miR-350
